# DNA replication factor C complex

Organism: Mus musculus
Source: Gene Ontology annotations
Aspect: cellular component
Evidence codes: IBA biological aspect of ancestor; IEA electronic annotation; ISO sequence orthology

A complex that loads the DNA polymerase processivity factor proliferating cell nuclear antigen (PCNA) onto DNA, thereby permitting processive DNA synthesis catalyzed by DNA polymerase. In eukaryotes the complex consists of five polypeptides.

Genes annotated directly (1):
- Rfc1 (replication factor C (activator 1) 1): part of, IEA; ISO

Genes annotated directly: part of, IBA; IEA; ISO (4):
- Rfc2 (replication factor C (activator 1) 2)
- Rfc3 (replication factor C (activator 1) 3)
- Rfc4 (replication factor C (activator 1) 4)
- Rfc5 (replication factor C (activator 1) 5)

Identifier: GO:0005663
Synonyms: activator 1 complex; RFC complex
Parent terms: is a protein-containing complex; part of replication fork
